GAD Gene-Disease Associations
Organism: Homo sapiens
Source: Harmonizome
Gene-disease associations curated from genetic association studies

## arthritis; autoimmune diseases; lupus erythematosus, systemic; systemic lupus erythematosus
disease cluster belonging to disease group immune (Genetic Association Database)
Genes: IFNG

## carcinoma, squamous cell; nasopharyngeal neoplasms; squamous cell carcinoma
disease cluster belonging to disease group cancer (Genetic Association Database)
Genes: TGFB1

## myocarditis; rheumatic fever
disease cluster belonging to disease group cardiovascular (Genetic Association Database)
Genes: MBL2

## carcinoma, squamous cell; cervical neoplasm; neoplasm invasiveness; squamous cell carcinoma; uterine cervical neoplasms
disease cluster belonging to disease group cancer (Genetic Association Database)
Genes: TGFB1

## stroke; fibrinogen
disease cluster belonging to disease group cardiovascular (Genetic Association Database)
Genes: FGB

## abnormalities, multiple; coloboma; congenital heart defects; disease models, animal; facial paralysis; heart defects, congenital; syndrome
disease cluster belonging to disease group developmental (Genetic Association Database)
Genes: CHD7

## adenocarcinoma; carcinoma, adenosquamous; pancreatic neoplasms
disease cluster belonging to disease group cancer (Genetic Association Database)
Genes: KRAS, SMAD4, TP53

## carcinoma; neoplasm invasiveness; uterine cervical neoplasms
disease cluster belonging to disease group cancer (Genetic Association Database)
Genes: CXCL12

## glucose tolerance; insulin; polycystic ovary syndrome; hormone disturbance
disease cluster belonging to disease group metabolic (Genetic Association Database)
Genes: IRS1

## angina pectoris; ischemic attack, transient; lupus erythematosus, systemic; myocardial infarction; peripheral vascular diseases; stroke; vasculitis
disease cluster belonging to disease group cardiovascular (Genetic Association Database)
Genes: KIR2DL1, KIR2DL2, KIR2DL3, KIR2DS1, KIR2DS2

## laryngeal squamous cell carcinoma
A laryngeal carcinoma that has_material_basis_in squamous cells. (Human Disease Ontology, DOID_2876)
Genes: CCND1, TP53

## infertility, female; insulin resistance; polycystic ovarian syndrome; polycystic ovary syndrome
disease cluster belonging to disease group reproduction (Genetic Association Database)
Genes: ADRB2, ADRB3

## drug toxicity; epilepsy
disease cluster belonging to disease group unknown (Genetic Association Database)
Genes: ABCC2

## epilepsy, temporal lobe; sclerosis; seizures, febrile
disease cluster belonging to disease group neurological (Genetic Association Database)
Genes: IL1B

## juvenile rheumatoid arthritis
A rheumatoid arthritis that involves an autoimmune disease onset in children under 16 which attacks the healthy cells and tissue of located_in joint. (Human Disease Ontology, DOID_676)
Genes: IL6

## atherosclerosis; coronary artery disease
disease cluster belonging to disease group cardiovascular (Genetic Association Database)
Genes: IL18, LSAMP

## serum iron concentration
disease cluster belonging to disease group hematological (Genetic Association Database)
Genes: TMPRSS6

## down syndrome; heart defects, congenital; hypertension, pulmonary
disease cluster belonging to disease group developmental (Genetic Association Database)
Genes: NOS3

## syndrome mimicking amyotrophic lateral sclerosis.
disease cluster belonging to disease group other (Genetic Association Database)
Genes: HEXA

## leukemia, myeloid, acute; myelodysplastic syndromes; precursor cell lymphoblastic leukemia-lymphoma
disease cluster belonging to disease group cancer (Genetic Association Database)
Genes: CYP2B6

## cross infection; pneumonia, ventilator-associated; wounds and injuries
disease cluster belonging to disease group infection (Genetic Association Database)
Genes: C2

## head and neck neoplasms; inflammation
disease cluster belonging to disease group cancer (Genetic Association Database)
Genes: TNF

## arrhythmogenic right ventricular cardiomyopathy/dysplasia
disease cluster belonging to disease group cardiovascular (Genetic Association Database)
Genes: DSC2, DSG2, DSP, PKP2, TMEM43

## interferon response
disease cluster belonging to disease group immune (Genetic Association Database)
Genes: PSMB8, PSMB9, TAP1, TAP2

## alzheimer's disease; arthritis; lupus erythematosus; inflammatory bowel disease; insulin; malaria
disease cluster belonging to disease group neurological (Genetic Association Database)
Genes: LTA, TNF

## cerebral hemorrhage; leukomalacia, periventricular; sepsis
disease cluster belonging to disease group cardiovascular (Genetic Association Database)
Genes: IL6

## adenoma; carcinoma, papillary; carcinoma, papillary, follicular; papillary and follicular adenocarcinoma; thyroid neoplasm; thyroid neoplasms
disease cluster belonging to disease group cancer (Genetic Association Database)
Genes: GNB3

## antithrombin iii deficiency; gastrointestinal hemorrhage; protein c deficiency; protein s deficiency; splenomegaly; thrombophilia; turner syndrome; venous thrombosis; xo syndrome
disease cluster belonging to disease group hematological (Genetic Association Database)
Genes: F2, F5, MTHFR

## carcinoma, squamous cell; head and neck neoplasms; mouth neoplasms; papillomavirus infections; pharyngeal neoplasms
disease cluster belonging to disease group cancer (Genetic Association Database)
Genes: TP53

## abnormalities, multiple; genetic diseases, inborn; kallmann syndrome; syndrome
disease cluster belonging to disease group developmental (Genetic Association Database)
Genes: CHD7

